Organism: Homo sapiens
Source: Enrichr library DisGeNET
Set type: genes associated with a disease
Resource: https://www.disgenet.org

Genes (30):
- ADRA1D (adrenoceptor alpha 1D)
- ADRB2 (adrenoceptor beta 2)
- ADRB3 (adrenoceptor beta 3)
- ASIC1 (acid sensing ion channel subunit 1)
- CXCL10 (C-X-C motif chemokine ligand 10)
- CXCL11 (C-X-C motif chemokine ligand 11)
- CXCL8 (C-X-C motif chemokine ligand 8)
- CXCL9 (C-X-C motif chemokine ligand 9)
- CXCR3 (C-X-C motif chemokine receptor 3)
- DLL4 (delta like canonical Notch ligand 4)
- ESR2 (estrogen receptor 2)
- FZD8 (frizzled class receptor 8)
- IL4 (interleukin 4)
- IL4R (interleukin 4 receptor)
- IL6 (interleukin 6)
- MFN2 (mitofusin 2)
- MIR214 (microRNA 214)
- MKNK1 (MAPK interacting serine/threonine kinase 1)
- NGF (nerve growth factor)
- P3H4 (prolyl 3-hydroxylase family member 4 (inactive))
- POMC (proopiomelanocortin)
- TBPL1 (TATA-box binding protein like 1)
- TNFSF14 (TNF superfamily member 14)
- TP53 (tumor protein p53)
- TRPA1 (transient receptor potential cation channel subfamily A member 1)
- TRPM2 (transient receptor potential cation channel subfamily M member 2)
- TRPV2 (transient receptor potential cation channel subfamily V member 2)
- TYRP1 (tyrosinase related protein 1)
- UPK1A (uroplakin 1A)
- UPK3A (uroplakin 3A)

Set: Chronic interstitial cystitis
